Organism: Caenorhabditis elegans
Source: Alliance of Genome Resources disease annotations
Evidence codes: IEA electronic annotation; IMP mutant phenotype

Associated genes (10):
- cua-1 (P-type Cu(+) transporter): implicated via orthology, IEA based on CCC2 (Sce)
- dpf-1 (Dipeptidyl peptidase family member 1): implicated via orthology, IEA based on DPP6 (Hsa)
- F42G2.5 (Major sperm protein): implicated via orthology, IEA based on VAPB (Hsa)
- gars-1 (Glycine--tRNA ligase): implicated via orthology, IEA based on GARS1 (Hsa), GRS1 (Sce)
- hex-1 (Beta-hexosaminidase A): implicated via orthology, IEA based on HEXB (Hsa)
- smi-1 (Gem-associated protein 2): implicated, IMP PMID:16964508
- smn-1 (Tudor domain-containing protein): implicated, IMP PMID:21124729; IMP PMID:32938453; IMP (cb131) PMID:20962036; 3 more | implicated via orthology, IEA based on SMN1 (Hsa), Smn (Dme), smn1 (Dre)
- unc-116 (Kinesin heavy chain): implicated via orthology, IEA based on Khc (Dme)
- vpr-1 (Major sperm protein): implicated via orthology, IEA based on VAPB (Hsa)
- ZC196.2 (Major sperm protein): implicated via orthology, IEA based on VAPB (Hsa)

Further genes annotated to more specific terms (34):
- apl-1 (Amyloid-beta-like protein)
- asah-1 (Acid ceramidase subunit beta)
- asah-2 (putative acid ceramidase)
- bicd-1 (Protein bicaudal D homolog)
- cho-1 (High-affinity choline transporter 1)
- clk-1 (NADPH-dependent 3-demethoxyubiquinone 3-hydroxylase, mitochondrial)
- dhc-1 (Dynein heavy chain, cytoplasmic)
- dnc-1 (Dynactin subunit 1;Dynein associated protein domain-containing protein)
- dnj-24 (J domain-containing protein)
- eri-7 (Enhanced RNAI (RNA interference))
- har-1 (Hemiasterlin resistant protein 1)
- hsp-12.1 (SHSP domain-containing protein)
- hsp-12.2 (Heat shock protein Hsp-12.2)
- hsp-17 (SHSP domain-containing protein)
- hsp-25 (SHSP domain-containing protein)
- hsp-43 (SHSP domain-containing protein)
- mel-46 (ATP-dependent RNA helicase;Helicase C-terminal domain-containing protein)
- nars-1 (Asparagine--tRNA ligase, cytoplasmic)
- ocr-4 (Ion transport domain-containing protein)
- osm-9 (Ion transport domain-containing protein)
- pbs-6 (Proteasome subunit beta type-1)
- R04B5.5 (Sorbitol dehydrogenase)
- R04B5.6 (Sorbitol dehydrogenase)
- rhgf-2 (DH domain-containing protein)
- seip-1 (Seipin)
- spc-1 (Spectrin alpha chain)
- T19C3.4 (HVA22/TB2/DP1 family protein)
- uba-1 (E1 ubiquitin-activating enzyme)
- vps-54 (Vacuolar protein sorting-associated protein 54)
- vrk-1 (Serine/threonine-protein kinase VRK1)
- W08F4.3 (Sigma non-opioid intracellular receptor 1)
- wars-1 (Tryptophan--tRNA ligase, cytoplasmic)
- Y106G6D.5 (Helicase ATP-binding domain-containing protein)
- ZK1128.7 (SHSP domain-containing protein)

Disease: spinal muscular atrophy
A motor neuron disease that is a degenerative neuromuscular disease characterized by lower motor neuron degeneration associated with progressive muscle weakness and atrophy.
Identifier: DOID:12377
Synonyms: adult onset spinal muscular atrophy; bulbospinal neuronopathy; distal spinal muscular atrophy; hereditary motor neuronopathies; hereditary motor neuronopathy; myelopathic muscular atrophy
Parent terms: is a motor neuron disease; is a spinal cord disease
Child terms with annotated genes: adult spinal muscular atrophy (1); childhood spinal muscular atrophy (5); Kennedy's disease (2); spinal muscular atrophy with lower extremity predominant (2); spinal muscular atrophy, Jokela type (1); autosomal dominant adult-onset proximal spinal muscular atrophy (3); X-linked distal spinal muscular atrophy 3 (1); autosomal recessive distal hereditary motor neuronopathy (10); autosomal dominant distal hereditary motor neuronopathy (16); scapuloperoneal spinal muscular atrophy (2); X-linked spinal muscular atrophy 2 (1)
